Phenotype: chitin deposition: abnormal
Species: Saccharomyces cerevisiae S288C
Database: Saccharomyces Genome Database phenotype annotations
Description: The pattern of chitin deposition in the cell wall.

Genes whose perturbation gives this phenotype (19):
- IQG1 (Iqg1p): conditional, classical genetics, elevated temperature (37°C) | synchronized (), isotropic chitin distribution coincident with the first attempt at cytokinesis PMID:11082046
- SEC3 (GTP-Rho binding exocyst subunit SEC3): conditional, classical genetics, elevated temperature (37°C), enlarged, brightly stained necks and abnormal chitin deposits revealed by calcofluor white staining PMID:9247645
- NUD1 (Nud1p): conditional, classical genetics, elevated temperature (37°C), chitin is no longer restricted to the division septum at the bud neck as seen in wt cells, but is sp PMID:15313466
- NAP1 (histone chaperone NAP1): null, homozygous diploid, loss of normal asymmetry at mother-bud neck PMID:10805747
- IRR1 (cohesin subunit IRR1): unspecified, heterozygous diploid, dispersed chitin distribution; as visualized by calcofluor white staining PMID:17229992
- CAP2 (F-actin-capping protein subunit beta): null, classical genetics, increased chitin over the surface of the mother cell, but chitin rings appear to be synthesized norm PMID:1447293
- BUD6 (formin-mediated actin nucleation enhancer): null, homozygous diploid, some delocalized deposition not confined to bud scars PMID:9247651
- SRO9 (Sro9p): null, classical genetics PMID:33797855
- PFY1 (profilin): null, classical genetics, delocalized chitin deposition PMID:2404021; null, classical genetics, null mutant contains delocalized chitin deposition in contrast to wt cells where it is concentrated  PMID:11014808
- SEC9 (Sec9p): conditional, classical genetics, permissive temperature (25°C), abnormal chitin deposits revealed by calcofluor white staining PMID:9247645
- BBP1 (Bbp1p): repressible, classical genetics, chitin is delocalized and found on the whole cell surface; bud scars and the bud neck chitin ring ar PMID:8913743
- SAC1 (phosphatidylinositol-3-phosphatase SAC1): null, homozygous diploid, reduced temperature (14°C), delocalized surface distribution with patches on the bud, some on the mother and some covering the n PMID:2656401
- MSS4 (1-phosphatidylinositol-4-phosphate 5-kinase): conditional, classical genetics, elevated temperature (38°C), chitin delocalized over the cell surface PMID:9624177
- KIN2 (serine/threonine protein kinase KIN2): overexpression, classical genetics, chitin deposition at the the bud neck was markedly increased in multibudded cells PMID:27096577
- ARP2 (actin-related protein 2): conditional, classical genetics, elevated temperature (37°C), diffuse chitin over the entire surface and abnormal random patches PMID:8698808
- AUR1 (inositol phosphorylceramide synthase): repressible, classical genetics, abnormally diffuse cell surface deposition of chitin, as well as the normal bud neck and bud scar st PMID:8668135
- SCD5 (Scd5p): conditional, classical genetics, permissive temperature (25°C), chitin is delocalized at both permissive and restrictive temperatures PMID:12181333
- SEC4 (Rab family GTPase SEC4): conditional, classical genetics, permissive temperature (25°C), abnormal chitin deposits revealed by calcofluor white staining PMID:9247645
- HOF1 (formin-binding protein HOF1): null, homozygous diploid, elevated temperature (37°C), chitin is delocalized PMID:10679017
